PMC3077564 F3
Homo sapiens, Enrichr library PFOCR Pathways 2023

Study: PMC3077564
Set type: genes read from a pathway figure of a published paper
Resource: https://pfocr.wikipathways.org/

Genes (10):
MMP2, CCL2, GRK2, NRG1, ERBB2, CCL12, MMP9, BDNF, CX3CR1, CCR2
